Organism: Bos taurus
Source: Gene Ontology annotations
Aspect: biological process
Evidence codes: IEA electronic annotation; ISS sequence or structural similarity

Genes annotated directly (1):
- ADRA2A (adrenoceptor alpha 2A): involved in, ISS; IEA

GO term: negative regulation of norepinephrine secretion
Any process that decreases the frequency, rate or extent of the regulated release of norepinephrine.
Identifier: GO:0010700
Parent terms: is a regulation of norepinephrine secretion; is a negative regulation of catecholamine secretion
Regulates: negatively regulates norepinephrine secretion
